microRNA set: GO0071320 cellular response to camp
Species: Mus musculus
Database: miEAA, miRWalk GO mature

microRNAs (8):
- mmu-miR-103-3p
- mmu-miR-124-3p
- mmu-miR-136-5p
- mmu-miR-149-5p
- mmu-miR-24-3p
- mmu-miR-34b-5p
- mmu-miR-375-3p
- mmu-miR-541-5p
